ZNF251 (zinc finger protein 251)
Homo sapiens, ChEA3, Enrichr query co-occurrence library

Content: the 300 genes that most often appear with the factor in gene lists submitted for enrichment analysis

Co-occurring genes (299):
NCOA3, EGR1, PXDN, BHLHE40, HOOK2, DDIT4, PRNP, LRIG1, PDPK1, COL5A1, CHD6, COLEC11, ID3, DNPEP, MLF2, ARRDC3, SMIM29, WSB1, FOS, AURKB, HHAT, TRAF3, POLR1G, PLEC, NDRG1,
PTP4A3, CELSR1, CITED2, GDF15, CCN2, ID1, DPYSL2, DDR2, LPAR1, FANCA, CTDSP2, PKN1, ST3GAL1, BCL6, MXI1, TP53INP1, PLPPR3, IRS1, FBXO32, TXNIP, PCDHB16, MYC, DUSP12, NEURL1, VEGFA,
CCNG2, MELTF, RHOB, HECA, HOOK1, ZFHX3, OSER1, LRATD2, ABCB1, ZNF623, NRBP2, TSC22D1, ZNF7, PIGU, NFIB, JUN, TIMP2, IRS2, SLC45A4, PRKCSH, CIRBP, GNPDA1, AGO2, KLHL24, ITM2C,
NFKBIA, TRIB1, NRP1, DUSP6, ID2, ZFP36L1, RETREG1, IGFBP5, CADPS2, ZHX2, SATB1, SERPINE2, ERRFI1, LUC7L3, SOX9, KLF6, CEBPB, TSC22D3, S100A6, SMAD3, KLF10, ARHGAP39, SGK1, ZNF250, HMOX1,
ZNF517, NREP, SERPINI1, KLF2, SEC31B, DUSP4, GRB10, CYFIP2, DPYSL3, AHNAK, ATP9A, NR4A2, FAM20C, PIK3R1, EFNA2, CAPN2, EXT1, LCOR, JUNB, VIM, MRTFA, GADD45A, IGF1R, PGF, GATD3,
DHX8, SORBS2, SMAD7, ZNF608, ATF3, AGRN, DENND3, CRIM1, GADD45B, NIBAN1, PBX1, CPA4, THBS3, KLF4, DHRS3, DDIT3, CKB, BMP4, CCNL2, DLEC1, BMF, FBN1, KRCC1, MTSS1, CEBPD,
RASA3, TCP11L2, SOCS3, VSIG2, SOX4, FHL2, DDOST, CCND1, EDN1, PRICKLE1, ALCAM, GLUL, ZMYND8, YPEL2, PGAP3, ATF4, MCM2, FSCN1, ICAM1, ANKRD46, ZFP36L2, ZNF395, GSE1, SYTL2, NUAK1,
POPDC1, C1QTNF1, FKBP5, AXIN2, GDPD1, ENC1, RPS6KA2, IER3, C3, ZNF696, CDKN1A, KDM6B, PFKFB3, LOXL2, CCN1, ACTB, F2R, CALCOCO1, EPAS1, AHDC1, STMN1, CADM1, PITRM1, ASAP1, BASP1,
ITGB5, CACNA1A, PHLDA1, IGFBP3, IRF1, SH3YL1, PLK2, TGIF1, SVIL, GSN, NPPC, ZFP90, MATN2, KIFC2, FEM1C, METAP2, KIAA0513, TGFB2, FRMD4A, JAG1, PYGB, STC2, PXMP2, KPNA2, SPOCK1,
SLC1A3, SLC22A5, ZNF627, PCMTD2, ISYNA1, ING4, SLC7A5, IRF2BP2, ZMIZ1, DUSP5, MDK, VGLL4, LTBP4, IRF7, EFNB2, PTK2, ZNF606, ZNF34, SGK3, CCND2, TACC2, HGSNAT, ZBTB16, TOB1, LY6E,
FZD7, ASS1, SULF2, ASNS, EMP1, TIMP3, NEAT1, MAP1B, NR3C1, RALGDS, GABARAPL1, PGM2L1, IFITM3, PTCH1, SQLE, CXXC5, PTPRS, AGAP1, SERPINB8, SNX16, AUTS2, ITPR1, TRIB2, ATXN1, YPEL5,
POLR2D, TCF7L2, MALAT1, IFIT2, IFIT3, RNF213, ARL4C, FOXO1, NLRP6, ARRDC4, NR2F2, PRSS23, PLEKHB1, FYN, ARID5B, C1D, COL6A1, GAA, GLI3, GRINA, AHNAK2, CAMK2N1, SDK1, CHST15
